# UMRC6

Organism: Homo sapiens
Source: Harmonizome dataset CCLE Cell Line Gene CNV Profiles
Set type: cell line
Association: gene-cell line associations by copy number variation of gene across cell lines
Measurement: copy number variation by microarray

cell line derived from kidney (Cancer Cell Line Encyclopedia)

High copy number (41):
CEP78 CFAP36 NKAP LRP2 MIR4670 CCDC140 AKAP14 PAX3 ASPN ECM2 APBA1 ST3GAL3 LSAMP MIR3158-2 MIR3158-1 POLL DPCD FBXW4 CENPP TNIP2 GOLGA6L6 GOLGA8CP SH3BP2 FAM193A SLC35E3
HERC2P3 SEPTIN14P20 CPM MDM2 PFKP LOC284080 TBC1D3C ITGA3 PTPRB PTPRR KCNMB4 PDK2 CNOT2 NUTM2A-AS1 LOC650293 HMX1

Low copy number (516):
CTSLP8 S1PR3 CDK20 AUH OR52E8 GADD45G TAF1B LINC01501 CTSL MIR3153 LOC286370 MIR4289 SPATA31E1 LOC286238 MIR4290 NFIL3 CKS2 WDR1 MIR3910-2 MIR3910-1 LOC392364 NXNL2 SPTLC1 DIRAS2 LOC100129316
CTSL3P MISO1 KIF1B LOC283922 LOC100131655 ZNF236 GALR1 PWRN1 SLC66A2 TXNL4A HSBP1L1 SERPINB13 SERPINB12 SERPINB2 VPS4B KDSR HMSD SERPINB7 SERPINB3 LINC00908 SECISBP2 WRNIP1 APBB2 MIR3134 ROR2
SPATA31C2 C6orf163 UNQ6494 POLR3B LRTM2 SERPINB4 RTTN C18orf63 ZNF407-AS1 PTGR3 TSHZ1 CNDP1 CNDP2 CDH20 SALL3 ZCCHC2 MIR548AV GRIP1 CDH19 LOC400654 SERPINB10 NOVA1 TMEFF2 CPZ SHC3
GPR78 ARHGEF38 DIPK1C SMIM21 LOC100505817 CWF19L2 KCNJ4 MSR1 CBLN2 MIR5011 SERPINB5 SPIN1 DSEL ZNF516 STAB2 DOCK3 ROS1 FRAS1 RBM47 SEMA4D CD226 RBFA PARD6G-AS1 PALM3 PODNL1
DCAF15 IL27RA RLN3 BRME1 CC2D1A PHLPP1 GCDH KLF1 SYCE2 DNASE2 SNORD41 IER2 STX10 JUNB NACC1 TRMT1 LYL1 RTBDN TRIR GET3 BEST2 HOOK2 RNASEH2A PRDX2 MAST1
AMPD3 ATP9B LOC339298 SH3TC1 MICAL2 GLB1L2 TIMM21 FBXO15 RFX1 ADNP2 RNF152 ADGRE5 DDX39A ADGRL1 LOC100507373 ASF1B SAMD1 LOC113230 PRKACA MIR23A MIR27A MIR181C MIR24-2 MIR181D NANOS3
MIR23AHG GADD45GIP1 RAD23A YJU2B MRI1 C19orf53 DAND5 ZSWIM4 FARSA CALR FBXW9 MAN2B1 DHPS WDR83 WDR83OS TNPO2 CACNA1A MIX23 SYK PARD6G SERPINB8 NFATC1 CCDC91 RELCH ZNF791
ZNF442 ZNF564 ZNF799 NFIX ZRANB3 CDH7 ZNF630 SSX6P SCN1A ZNF433 ZNF763 ZNF491 ZNF440 ZNF407 LOC375196 LOC100505776 ZNF833P ZNF823 ZNF709 SOCS6 KRT33B FNDC3B DAPK1 MIR4322 EIF3G
DNMT1 S1PR2 SNORD105 SNORD105B P2RY11 SHFL ZNF563 ZNF439 ZNF441 PIGN ZNF627 DCLK2 ZNF20 TNFRSF11A LOC400655 TMX3 SERPINB11 SRSF7 DHX57 ARHGEF33 MORN2 GEMIN6 RDH8 SOS1 ZNF878
ZNF69 TIMM29 YIPF2 ACP5 ZNF653 MIR199A1 TMED1 ELAVL3 CNN1 ELOF1 ODAD3 PRKCSH ECSIT RGL3 EPOR SWSAP1 ARHGAP22 ANO2 RAB3D TMEM205 PLPPR2 ANGPTL8 ZNF625 ZNF44 ZNF788P
ZNF136 ZNF625-ZNF20 MIR1181 CDC37 TYK2 ADAMTS10 ZNF414 PDE4A PRAM1 SRRM3 CCDC102B PPAN-P2RY11 PPAN C3P1 ZNF700 CSMD1 CDKN2D ATG4D MIR1238 KRI1 S1PR5 GRM7 MIR638 CTDP1 C19orf38
CARM1 CACNA2D4 CCDC159 KANK2 AP1M2 QTRT1 SLC44A2 LINC00305 MBD3L1 MUC16 OR7G1 OR7G3 ZNF558 OR7G2 OR1M1 ACTL9 OR2Z1 RPS28 NDUFA7 ZGLP1 FDX2 RAVER1 CD320 MARCHF2 RAB11B
ANGPTL4 RAB11B-AS1 MIR4999 HNRNPM MRPL4 FBXL12 ZNF699 ZNF177 OR7E24 ZNF559 ZNF846 ZNF559-ZNF177 OR7D4 ZNF812P ZNF561 ZNF561-AS1 ZNF266 ZNF562 OR7D2 UBL5 PIN1 ZNF426 ICAM1 COL5A3 ANGPTL6
ZNF844 CERS4 MIR4748 KLF4 ZNF443 TSPAN16 SPC24 DOCK6 ILF3-DT KANK3 MYO1F ZNF121 ZNF560 ICAM4 ICAM5 MTHFD1L SPATA31C1 DNM2 RAD23B PRKCA ICAM3 CLEC4G OLFM2 CD209 CLEC4GP1
OR2K2 ACTL7A TMEM245 ACTL7B FRRS1L ABITRAM MIR32 LOC643542 TXN TXNDC8 ILF3 GALM FCER2 MCEMP1 TRAPPC5 CLEC4M PCP2 PET100 RETN STXBP2 XAB2 LOC100128573 ELP1 MBD3L5 MBD3L4
MBD3L3 MBD3L2 ZNF557 EVI5L FLJ22184 LYPLA2P2 CAMSAP3 SAXO5 ZNF358 PTPN3 CTNNAL1 CCL25 PRKCE FLJ25758 CTXN1 TIMM44 ECPAS ZNF483 PTGR1 RELN ARHGEF18 PEX11G MCOLN1 ELAVL1 INSR
LRRC8E TGFBR3L SNAPC2 ZNF317 FBN3 ACSBG2 CLPP ALKBH7 PSPN KCNIP4 SH2D3A TRIP10 GPR108 ADGRE4P SGSM3 NDUFA11 NRTN PRR22 CATSPERD MICOS13 ACER1 HSD11B1L RPL36 LONP1 MAPK10
MLLT1 CAPS VMAC GTF2F1 ERC1 MIR3940 KHSRP CTNND2 VAV1 C3 MAP2K7 DUS3L SAFB2 PNPLA6 LOC100128568 RANBP3 NR4A3 SLC25A23 SLC25A41 ZNRF4 RFX2 LPAR1 BCL2 MIR4747 TINCR
UHRF1 TYW1 KEAP1 MBP PTPRS FUT6 C9orf152 ARRDC5 NETO1 FUT3 FUT5 SAFB EYS PLIN3 TICAM1 TMIGD2 FSD1 SHD MPND STAP2 LRG1 PLIN4 DEFB109A SEMA6B MIR7-3
MIR7-3HG DPP9 DPP9-AS1 SVEP1 EBI3 TIPE1 MYDGF SH3GL1 MIR4746 SPEN-AS1 NECAP2 EPB41L4B CROCCP3 YJU2 PLIN5 CHAF1A PALM2AKAP2 UQCRHL ZNF462 SDHB PADI6 PADI4 ANKRD24 SIRT6 CREB3L3
SZRD1 TAS1R2 ALDH4A1 MIR4695 SRARP LOC284294 LDLR HDGFL2 KANK1 CNTN4 MIR378F PNRC2 ZBTB17 CPLANE2 ARHGEF19 EPHA2
